increased histone H3 localization to chromatin
Schizosaccharomyces pombe, PomBase single-locus phenotype annotations

A cell phenotype observed in the vegetative growth phase of the life cycle in which the localization of histone H3 to chromatin is increased.

Identifier: FYPO:0006843
Synonyms: increased histone H3 localisation to chromatin; increased histone H3 localization to chromatin during vegetative growth
Parent terms: is a increased protein localization to chromatin during vegetative growth

Genes whose perturbation gives this phenotype (2):
- ies6 (Ino80 complex subunit Les6): ies6delta (deletion, Chromatin immunoprecipitation experiment) PMID:28904333
- hrp1 (CENP-A chaperone, CHD family Hrp1): hrp1delta (deletion, Chromatin immunoprecipitation experiment) PMID:28904333
